Organism: Homo sapiens
Source: Enrichr library Rummagene kinases
Set type: gene sets mined from supplementary tables of open-access papers
Resource: https://rummagene.com/

Genes (50):
APOBEC2, BNIP5, BRPF3, BTBD9, CCDC167, CDKN1A, CMTR1, CPNE5, DAAM2, DNAH8, FGD2, FOXP4, FRS3, GLO1, GLP1R, KCNK16, KCNK5, KCTD20, KIF6, LRFN2, MAPK13, MAPK14, MDFI, MDGA1, MOCS1,
MTCH1, NFYA, OARD1, PGC, PI16, PIM1, PNPLA1, PPIL1, PXT1, RNF8, SAYSD1, SRSF3, STK38, TBC1D22B, TFEB, TMEM217, TMEM217B, TREM1, TREM2, TREML1, TREML2, TREML4, TSPO2, UNC5CL, ZFAND3

Gene list: PMC3348545-NIHMS263168-supplement-3.pdf-157-MAPK14 MAPK14
Study: PMC3348545
